# abolishes

Organism: Homo sapiens
Source: Harmonizome dataset GeneRIF Biological Term Annotations
Set type: biological term
Association: gene-biological term associations from literature-supported statements describing functions of genes
Measurement: association by literature curation

Genes (107):
- KIT (KIT proto-oncogene, receptor tyrosine kinase)
- SLC6A1 (solute carrier family 6 member 1)
- PRKAA2 (protein kinase AMP-activated catalytic subunit alpha 2)
- HEY1 (hes related family bHLH transcription factor with YRPW motif 1)
- VDR (vitamin D receptor)
- TERT (telomerase reverse transcriptase)
- RLBP1 (retinaldehyde binding protein 1)
- HCN1 (hyperpolarization activated cyclic nucleotide gated potassium channel 1)
- GRIN2B (glutamate ionotropic receptor NMDA type subunit 2B)
- CASP3 (caspase 3)
- RELA (RELA proto-oncogene, NF-kB subunit)
- ICAM4 (intercellular adhesion molecule 4 (Landsteiner-Wiener blood group))
- MYBPC3 (myosin binding protein C3)
- PFN1 (profilin 1)
- ACO2 (aconitase 2)
- NFKB1 (nuclear factor kappa B subunit 1)
- TEK (TEK receptor tyrosine kinase)
- ITGA2B (integrin subunit alpha 2b)
- MAFB (MAF bZIP transcription factor B)
- RHAG (Rh associated glycoprotein)
- MYC (MYC proto-oncogene, bHLH transcription factor)
- CAMKK2 (calcium/calmodulin dependent protein kinase kinase 2)
- ZFP36 (ZFP36 zinc finger CCCH-type)
- GAB1 (GRB2 associated binding protein 1)
- CD46 (CD46 molecule)
- SMAD7 (SMAD family member 7)
- TP53 (tumor protein p53)
- AR (androgen receptor)
- VWF (von Willebrand factor)
- TP73 (tumor protein p73)
- STAT3 (signal transducer and activator of transcription 3)
- RNF168 (ring finger protein 168)
- ZBTB16 (zinc finger and BTB domain containing 16)
- RBM38 (RNA binding motif protein 38)
- IL15RA (interleukin 15 receptor subunit alpha)
- GLDC (glycine decarboxylase)
- CFTR (CF transmembrane conductance regulator)
- UGT1A10 (UDP glucuronosyltransferase family 1 member A10)
- TLR9 (toll like receptor 9)
- CASP8 (caspase 8)
- UNC5C (unc-5 netrin receptor C)
- NTN1 (netrin 1)
- AATF (apoptosis antagonizing transcription factor)
- AKT1 (AKT serine/threonine kinase 1)
- GJB2 (gap junction protein beta 2)
- NUCLEOLIN (nucleolin multifunctional protein)
- TERC (telomerase RNA component)
- NFKB2 (nuclear factor kappa B subunit 2)
- PDE2A (phosphodiesterase 2A)
- EP300 (EP300 lysine acetyltransferase)
- CHEK1 (checkpoint kinase 1)
- IL2 (interleukin 2)
- ARF6 (ARF GTPase 6)
- GSTP1 (glutathione S-transferase pi 1)
- RARB (retinoic acid receptor beta)
- PCNT (pericentrin)
- RETNLB (resistin like beta)
- HSPA5 (heat shock protein family A (Hsp70) member 5)
- KITLG (KIT ligand)
- GHRL (ghrelin and obestatin prepropeptide)
- TAS1R2 (taste 1 receptor member 2)
- APLN (apelin)
- DLG1 (discs large MAGUK scaffold protein 1)
- PLAGL2 (PLAG1 like zinc finger 2)
- GALC (galactosylceramidase)
- F2R (coagulation factor II thrombin receptor)
- GRM5 (glutamate metabotropic receptor 5)
- RPA1 (replication protein A1)
- VIM (vimentin)
- PTGS2 (prostaglandin-endoperoxide synthase 2)
- CAMK2A (calcium/calmodulin dependent protein kinase II alpha)
- P2RX7 (purinergic receptor P2X 7)
- WRN (WRN RecQ like helicase)
- NR4A3 (nuclear receptor subfamily 4 group A member 3)
- SFTPA2 (surfactant protein A2)
- GRIN1 (glutamate ionotropic receptor NMDA type subunit 1)
- SOX10 (SRY-box transcription factor 10)
- SQSTM1 (sequestosome 1)
- NFE2L2 (NFE2 like bZIP transcription factor 2)
- IL15 (interleukin 15)
- IL23A (interleukin 23 subunit alpha)
- PYCARD (PYD and CARD domain containing)
- ANGPT1 (angiopoietin 1)
- CSNK1E (casein kinase 1 epsilon)
- MAPK8 (mitogen-activated protein kinase 8)
- TLR5 (toll like receptor 5)
- TXNIP (thioredoxin interacting protein)
- SCAP (SREBF chaperone)
- TGM5 (transglutaminase 5)
- MIR214 (microRNA 214)
- THBD (thrombomodulin)
- SDHD (succinate dehydrogenase complex subunit D)
- SLC18A1 (solute carrier family 18 member A1)
- DSCAM (DS cell adhesion molecule)
- UIMC1 (ubiquitin interaction motif containing 1)
- CDKN1B (cyclin dependent kinase inhibitor 1B)
- BRMS1 (BRMS1 transcriptional repressor and anoikis regulator)
- RHOD (ras homolog family member D)
- CEACAM1 (CEA cell adhesion molecule 1)
- DLL4 (delta like canonical Notch ligand 4)
- HSF1 (heat shock transcription factor 1)
- XPO1 (exportin 1)
- PYY3 (peptide YY 3 (pseudogene))
- HIF1A (hypoxia inducible factor 1 subunit alpha)
- HDAC7 (histone deacetylase 7)
- CLDN3 (claudin 3)
- SNCA (synuclein alpha)
